Relations of Homo sapiens PDGFA in MSigDB transcription factor motif sets, through Pathway Commons

PDGFA has its expression controlled by ATF1; ATF3; CDC5L; FOXO1; FOXO4; GATA1; LEF1; MEF2A; NHLH1; PITX2; POU3F1; POU3F2; TCF3; TEAD1; ZEB1.